Organism: Mus musculus
Source: CellMarker 2.0
Tissue: Intestine
Condition: normal

Marker genes (1):
- PDLM1: experiment (PMID 35192548)

Cell type: Effector regulatory T(eTreg) cell, Intestine
Papers: Multiplexed single-cell analysis reveals prognostic and nonprognostic T cell types in human colorectal cancer. JCI insight 2022 (PMID 35192548)
